# PD218138

Organism: Homo sapiens
Source: Probes & Drugs

Targets (4):
- MAPK14 (mitogen-activated protein kinase 14): biochemical pActivity 7.89; cellular pActivity 6.14
- MAPK11 (mitogen-activated protein kinase 11): biochemical pActivity 7.89; cellular pActivity 6.14
- MAPK13 (mitogen-activated protein kinase 13): biochemical pActivity 7.89; cellular pActivity 6.14
- MAPK12 (mitogen-activated protein kinase 12): biochemical pActivity 7.89; cellular pActivity 6.14
